chr19
Homo sapiens, Enrichr library Chromosome Location hg19

Set type: genes lying in a chromosome band
Resource: http://hgdownload.cse.ucsc.edu/downloads.html

Genes (1756):
A1BG, A1BG-AS1, ABCA7, ABHD17A, ABHD8, ACER1, ACP4, ACP5, ACP7, ACSBG2, ACTL9, ACTMAP, ACTN4, ADAMTS10, ADAMTSL5, ADAT3, ADGRE1, ADGRE2, ADGRE3, ADGRE4P, ADGRE5, ADGRL1, ADM5, AKAP8, AKAP8L,
AKT1S1, AKT2, ALDH16A1, ALKBH6, ALKBH7, AMH, ANGPTL4, ANGPTL6, ANGPTL8, ANKLE1, ANKRD24, ANKRD27, ANO8, AP1M1, AP1M2, AP2A1, AP2S1, AP3D1, APBA3, APC2, APLP1, APOC1, APOC1P1, APOC2, APOC4,
APOC4-APOC2, APOE, ARHGAP33, ARHGAP35, ARHGAP45, ARHGEF1, ARHGEF18, ARID3A, ARMC6, ARRDC2, ARRDC5, ASF1B, ASPDH, ATCAY, ATF5, ATG4D, ATP13A1, ATP1A3, ATP4A, ATP5F1D, ATP8B3, AURKC, AXL, AZU1, B3GNT3,
B3GNT8, B9D2, BABAM1, BAX, BBC3, BCAM, BCAT2, BCKDHA, BCL2L12, BCL3, BEST2, BICRA, BIRC8, BISPR, BLOC1S3, BLVRB, BORCS8, BORCS8-MEF2B, BRD4, BRME1, BRSK1, BSG, BSPH1, BST2, BTBD2,
C19orf12, C19orf18, C19orf25, C19orf33, C19orf38, C19orf44, C19orf47, C19orf48P, C19orf53, C19orf67, C19orf73, C19orf81, C19orf84, C2CD4C, C3, C3P1, C5AR1, C5AR2, CA11, CABP5, CACNA1A, CACNG6, CACNG7, CACNG8, CACTIN,
CACTIN-AS1, CADM4, CALM3, CALR, CALR3, CAMSAP3, CAPN12, CAPNS1, CAPS, CARD8, CARD8-AS1, CARM1, CASP14, CATSPERD, CATSPERG, CBARP, CBLC, CC2D1A, CCDC106, CCDC124, CCDC159, CCDC61, CCDC8, CCDC9, CCDC97,
CCER2, CCL25, CCNE1, CCNP, CD177, CD209, CD22, CD320, CD33, CD37, CD70, CD79A, CDC34, CDC37, CDC42EP5, CDKN2D, CEACAM1, CEACAM16, CEACAM18, CEACAM19, CEACAM20, CEACAM21, CEACAM22P, CEACAM3, CEACAM4,
CEACAM5, CEACAM6, CEACAM7, CEACAM8, CEBPA, CEBPA-DT, CEBPG, CELF5, CENPBD2P, CEP89, CERS1, CERS4, CFD, CGB1, CGB2, CGB3, CGB5, CGB7, CGB8, CHAF1A, CHERP, CHMP2A, CHST8, CIB3, CIC,
CILP2, CIMAP1D, CIRBP, CIRBP-AS1, CKM, CLASRP, CLC, CLDND2, CLEC11A, CLEC17A, CLEC4G, CLEC4GP1, CLEC4M, CLEC4OP, CLIP3, CLPP, CLPTM1, CNFN, CNN1, CNN2, CNOT3, COL5A3, COLGALT1, COMP, COPE,
COQ8B, COX6B1, COX6B2, COX7A1, CPAMD8, CPT1C, CRB3, CREB3L3, CRLF1, CRTC1, CRX, CSNK1G2, CSNK1G2-AS1, CTU1, CTXN1, CXCL17, CYP2A13, CYP2A6, CYP2A7, CYP2B6, CYP2B7P, CYP2F1, CYP2G1P, CYP2S1, CYP2T1P,
CYP4F11, CYP4F12, CYP4F2, CYP4F22, CYP4F24P, CYP4F3, CYP4F8, CYTH2, DACT3, DACT3-AS1, DAND5, DAPK3, DAZAP1, DBP, DCAF15, DDA1, DDX39A, DDX49, DEDD2, DENND1C, DHDH, DHPS, DHX34, DIRAS1, DKKL1,
DLL3, DMAC2, DMKN, DMPK, DMRTC2, DMWD, DNAAF3, DNAJB1, DNASE2, DNM2, DNMT1, DOCK6, DOHH, DOT1L, DPF1, DPP9, DPP9-AS1, DPRX, DPY19L3, DUS3L, DUXA, DYRK1B, EBI3, ECH1, ECSIT,
EEF2, EFNA2, EGLN2, EHD2, EID2, EID2B, EIF3G, EIF3K, ELANE, ELAVL1, ELAVL3, ELL, ELOF1, ELSPBP1, EMC10, EML2, EML2-AS1, EMP3, EPHX3, EPN1, EPOR, EPS15L1, EPS8L1, ERCC1, ERCC2,
ERF, ERICH4, ERVK3-1, ERVV-1, ERVV-2, ETFB, ETHE1, ETV2, EVI5L, EXOC3L2, EXOSC5, F2RL3, FAAP24, FAM138A, FAM138F, FAM174C, FAM187B, FAM32A, FAM90A27P, FARSA, FBL, FBN3, FBXL12, FBXO17, FBXO27,
FBXO46, FBXW9, FCAR, FCER2, FCGBP, FCGRT, FCHO1, FDX2, FEM1A, FFAR1, FFAR2, FFAR3, FGF21, FGF22, FIZ1, FKBP1AP1, FKBP8, FKRP, FLJ25758, FLT3LG, FOSB, FOXA3, FPR1, FPR2, FPR3,
FSD1, FSTL3, FTL, FUT1, FUT2, FUT2BP, FUT3, FUT5, FUT6, FUZ, FXYD1, FXYD3, FXYD5, FXYD7, FZR1, GADD45B, GADD45GIP1, GALP, GAMT, GAPDHS, GARIN5A, GARIN5B, GARRE1, GATAD2A, GCDH,
GDF1, GDF15, GEMIN7, GET3, GFY, GGN, GIPC1, GIPC3, GIPR, GMFG, GMIP, GNA11, GNA15, GNG7, GNG8, GOLGA2P9, GP6, GPATCH1, GPI, GPR108, GPR32, GPR4, GPR42, GPX4, GRAMD1A,
GRIK5, GRIN2D, GRIN3B, GRWD1, GSK3A, GTF2F1, GTPBP3, GYS1, GZMM, HACL2, HAMP, HAPLN4, HAS1, HAUS5, HAUS8, HAVCR1P1, HCN2, HCST, HDGFL2, HIF3A, HIPK4, HMG20B, HNRNPL, HNRNPM, HNRNPUL1,
HOMER3, HOOK2, HPN, HPN-AS1, HRC, HSD11B1L, HSD17B14, HSH2D, HSPB6, HSPBP1, ICAM1, ICAM3, ICAM4, ICAM5, IER2, IFI30, IFNL1, IFNL2, IFNL3, IFNL4, IGFL1, IGFL2, IGFL2-AS1, IGFL3, IGFL4,
IGFLR1, IGLON5, IGSF23, IL11, IL12RB1, IL27RA, IL4I1, ILF3, ILF3-DT, INAFM1, INSL3, INSR, IPO5P1, IQCN, IRF2BP1, IRF3, IRGC, IRGQ, ISOC2, ISYNA1, ITPKC, IZUMO1, IZUMO2, IZUMO4, JAK3,
JOSD2, JSRP1, JUNB, JUND, KANK2, KANK3, KASH5, KCNA7, KCNC3, KCNJ14, KCNK6, KCNN1, KCNN4, KCTD15, KDELR1, KDM4B, KEAP1, KHSRP, KIR2DL1, KIR2DL3, KIR2DL4, KIR2DS4, KIR3DL1, KIR3DL2, KIR3DL3,
KIR3DX1, KIRREL2, KISS1R, KLC3, KLF1, KLF16, KLF2, KLHL26, KLK1, KLK10, KLK11, KLK12, KLK13, KLK14, KLK15, KLK2, KLK3, KLK4, KLK5, KLK6, KLK7, KLK8, KLK9, KLKP1, KMT2B,
KMT5C, KPTN, KRI1, KRTDAP, KXD1, LAIR1, LAIR2, LDLR, LENG1, LENG8, LENG8-AS1, LENG9, LEUTX, LGALS13, LGALS14, LGALS16, LGALS17A, LGALS4, LGALS7, LGALS7B, LGI4, LHB, LIG1, LILRA1, LILRA2,
LILRA3, LILRA4, LILRA5, LILRA6, LILRB1, LILRB2, LILRB3, LILRB4, LILRB5, LILRP2, LIM2, LIN37, LIN7B, LINC00661, LINC00662, LINC00663, LINC00664, LINC00665, LINC00904, LINC00905, LINC00906, LINC01002, LINC01224, LINC01233, LINC01480,
LINC01530, LINC01531, LINC01532, LINC01533, LINC01535, LINC01766, LINC01775, LINC01782, LINC01785, LINC01801, LINC01841, LINC01842, LINC01858, LINC01859, LINC01864, LINC01872, LINC03103, LINGO3, LIPE, LIPE-AS1, LMNB2, LMTK3, LOC100128398, LOC100128568, LOC100128573,
LOC100129083, LOC100129935, LOC100134317, LOC100288123, LOC100289333, LOC100379224, LOC100420587, LOC100505585, LOC100505622, LOC100505715, LOC100507373, LOC100631378, LOC100996349, LOC100996351, LOC101059948, LOC101927151, LOC101927572, LOC101928063, LOC101928238, LOC101928295, LOC101928464, LOC101928517, LOC101928804, LOC101928844, LOC101929124,
LOC101930071, LOC102724360, LOC102724908, LOC102724958, LOC102725254, LOC105372273, LOC105372280, LOC105372383, LOC105372397, LOC105372419, LOC105372440, LOC105372441, LOC105372476, LOC105372480, LOC105372483, LOC105447645, LOC284344, LOC284379, LOC284395, LOC284412, LOC390877, LOC400682, LOC400684, LOC400706, LOC400710,
LOC641367, LOC644189, LOC644554, LOC728485, LOC728752, LOC729966, LOC93429, LONP1, LPAR2, LRFN1, LRFN3, LRG1, LRP3, LRRC25, LRRC4B, LRRC8E, LSM14A, LSM4, LSM7, LSR, LTBP4, LYL1, LYPD3, LYPD4, LYPD5,
LYPLA2P2, MADCAM1, MAG, MAMSTR, MAN2B1, MAP1S, MAP2K2, MAP2K7, MAP3K10, MAP4K1, MARCHF2, MARK4, MAST1, MAST3, MATK, MAU2, MBD3, MBD3L1, MBD3L2, MBD3L3, MBD3L4, MBD3L5, MBOAT7, MCEMP1, MCOLN1,
MED16, MED25, MED26, MED29, MEF2B, MEGF8, MEIOSIN, MEIS3, MEX3D, MFSD12, MIA, MIA-RAB4B, MICOS13, MIDN, MIER2, MIMT1, MIR1181, MIR1199, MIR1227, MIR1238, MIR125A, MIR1268A, MIR1270, MIR1283-1, MIR1283-2,
MIR1302-10, MIR1302-11, MIR1302-2, MIR1302-9, MIR1323, MIR1470, MIR150, MIR181C, MIR181D, MIR1909, MIR199A1, MIR23A, MIR23AHG, MIR24-2, MIR27A, MIR3187, MIR3188, MIR3189, MIR3190, MIR3191, MIR320E, MIR330, MIR371A, MIR371B, MIR372,
MIR373, MIR3940, MIR4321, MIR4322, MIR4323, MIR4324, MIR4530, MIR4531, MIR4745, MIR4746, MIR4747, MIR4748, MIR4749, MIR4750, MIR4751, MIR4752, MIR4754, MIR498, MIR4999, MIR5088, MIR512-1, MIR512-2, MIR515-1, MIR515-2, MIR516A1,
MIR516A2, MIR516B1, MIR516B2, MIR517A, MIR517B, MIR517C, MIR518A1, MIR518A2, MIR518B, MIR518C, MIR518D, MIR518E, MIR518F, MIR5196, MIR519A1, MIR519A2, MIR519B, MIR519C, MIR519D, MIR519E, MIR520A, MIR520B, MIR520C, MIR520D, MIR520E,
MIR520F, MIR520G, MIR520H, MIR521-1, MIR521-2, MIR522, MIR523, MIR524, MIR525, MIR526A1, MIR526A2, MIR526B, MIR527, MIR5589, MIR5684, MIR6088, MIR637, MIR638, MIR639, MIR640, MIR641, MIR642A, MIR642B, MIR643, MIR6515,
MIR6719, MIR6789, MIR6790, MIR6791, MIR6792, MIR6793, MIR6794, MIR6795, MIR6796, MIR6797, MIR6798, MIR6799, MIR6800, MIR6801, MIR6802, MIR6803, MIR6804, MIR6805, MIR6806, MIR6807, MIR6885, MIR6886, MIR6887, MIR7-3, MIR7-3HG,
MIR7108, MIR769, MIR7850, MIR7974, MIR7975, MIR8061, MIR8074, MIR8077, MIR8085, MIR935, MIR99B, MIRLET7E, MISP, MISP3, MKNK2, MLLT1, MOB3A, MPND, MPV17L2, MRI1, MRPL34, MRPL4, MRPL54, MRPS12, MUC16,
MUM1, MVB12A, MYADM, MYBPC2, MYDGF, MYH14, MYO1F, MYO9B, MYPOP, MZF1, MZF1-AS1, NACC1, NANOS2, NANOS3, NAPA, NAPA-AS1, NAPSA, NAPSB, NAT14, NCAN, NCCRP1, NCLN, NCR1, NDUFA11, NDUFA13,
NDUFA3, NDUFA7, NDUFB7, NDUFS7, NECTIN2, NFIC, NFIX, NFKBIB, NFKBID, NIBAN3, NKG7, NKPD1, NLRP11, NLRP12, NLRP13, NLRP2, NLRP4, NLRP5, NLRP7, NLRP8, NLRP9, NMRK2, NOP53, NOP53-AS1, NOSIP,
NOTCH3, NOVA2, NPAS1, NPHS1, NR1H2, NR2C2AP, NR2F6, NRTN, NTF4, NTN5, NUCB1, NUCB1-AS1, NUDT19, NUMBL, NUP62, NWD1, NXNL1, OAZ1, OCEL1, ODAD1, ODAD3, OLFM2, ONECUT3, OPA3, OR10H1,
OR10H2, OR10H3, OR10H4, OR10H5, OR1I1, OR1M1, OR2Z1, OR4F17, OR7A10, OR7A17, OR7A5, OR7C1, OR7C2, OR7D2, OR7D4, OR7E24, OR7G1, OR7G2, OR7G3, OSCAR, OVOL3, P2RY11, PAF1, PAFAH1B3, PAK4,
PALM, PALM3, PBX4, PCAT19, PCP2, PCSK4, PDCD2L, PDCD5, PDE4A, PDE4C, PEAK3, PEG3, PEG3-AS1, PEPD, PET100, PEX11G, PGLS, PGLYRP1, PGLYRP2, PGPEP1, PHLDB3, PIAS4, PIH1D1, PIK3R2, PIN1,
PINLYP, PIP5K1C, PKN1, PLA2G4C, PLA2G4C-AS1, PLAUR, PLD3, PLEKHA4, PLEKHF1, PLEKHG2, PLEKHJ1, PLIN3, PLIN4, PLIN5, PLK5, PLPP2, PLPPR2, PLPPR3, PLVAP, PNKP, PNMA8A, PNMA8B, PNPLA6, PODNL1, POLD1,
POLR1G, POLR2E, POLR2I, POLRMT, POP4, POU2F2, PPAN, PPAN-P2RY11, PPFIA3, PPM1N, PPP1R12C, PPP1R13L, PPP1R14A, PPP1R15A, PPP1R37, PPP2R1A, PPP5C, PPP5D1P, PPP6R1, PRAM1, PRDX2, PRG1, PRKACA, PRKCG, PRKCSH,
PRKD2, PRMT1, PRODH2, PROSER3, PRPF31, PRR12, PRR19, PRR22, PRR36, PRRG2, PRSS57, PRTN3, PRX, PSENEN, PSG1, PSG10P, PSG11, PSG2, PSG3, PSG4, PSG5, PSG6, PSG7, PSG8, PSG8-AS1,
PSG9, PSMC4, PSMD8, PSPN, PTBP1, PTGER1, PTGIR, PTH2, PTOV1, PTOV1-AS1, PTOV1-AS2, PTPRH, PTPRS, PVR, QPCTL, QTRT1, R3HDM4, RAB11B, RAB11B-AS1, RAB3A, RAB3D, RAB4B, RAB4B-EGLN2, RAB8A, RABAC1,
RAD23A, RANBP3, RASAL3, RASGRP4, RASIP1, RAVER1, RAX2, RBM42, RCN3, RDH13, RDH8, REEP6, RELB, RETN, REX1BD, REXO1, RFPL4A, RFPL4AL1, RFX1, RFX2, RFXANK, RGL3, RGS9BP, RHPN2, RINL,
RLN3, RNASEH2A, RNF126, RNF225, RNU6-2, RPL13A, RPL13AP5, RPL18, RPL18A, RPL28, RPL36, RPS11, RPS15, RPS16, RPS19, RPS28, RPS5, RPS9, RPSA2, RRAS, RSPH6A, RTBDN, RTN2, RUVBL2, RYR1,
S1PR2, S1PR4, S1PR5, SACK1E, SAE1, SAFB, SAFB2, SAMD1, SAMD4B, SARS2, SAXO5, SBK2, SBK3, SBNO2, SBSN, SCAF1, SCAMP4, SCGB1B2P, SCGB2B2, SCGB2B3P, SCN1B, SDHAF1, SELENOV, SELENOW, SEMA6B,
SERTAD1, SERTAD3, SF3A2, SGTA, SH2D3A, SH3GL1, SHANK1, SHC2, SHD, SHFL, SHISA7, SHKBP1, SIGLEC10, SIGLEC11, SIGLEC12, SIGLEC14, SIGLEC16, SIGLEC17P, SIGLEC5, SIGLEC6, SIGLEC7, SIGLEC8, SIGLEC9, SIGLECL1, SIN3B,
SIPA1L3, SIRT2, SIRT6, SIX5, SLC17A7, SLC1A5, SLC1A6, SLC25A23, SLC25A41, SLC25A42, SLC27A1, SLC27A5, SLC35E1, SLC39A3, SLC44A2, SLC5A5, SLC6A16, SLC7A10, SLC7A9, SLC8A2, SMARCA4, SMG9, SMIM17, SMIM24, SMIM7,
SNAPC2, SNAR-A1, SNAR-A10, SNAR-A11, SNAR-A12, SNAR-A13, SNAR-A14, SNAR-A2, SNAR-A3, SNAR-A4, SNAR-A5, SNAR-A6, SNAR-A7, SNAR-A8, SNAR-A9, SNAR-B1, SNAR-B2, SNAR-C1, SNAR-C2, SNAR-C3, SNAR-C4, SNAR-C5, SNAR-D, SNAR-E, SNAR-F,
SNAR-G1, SNAR-G2, SNORA104, SNORA118, SNORA68, SNORA68B, SNORD105, SNORD105B, SNORD135, SNORD152, SNORD157, SNORD175, SNORD23, SNORD32A, SNORD33, SNORD34, SNORD35A, SNORD35B, SNORD37, SNORD41, SNORD88A, SNORD88B, SNORD88C, SNRNP70, SNRPA,
SNRPD2, SPACA4, SPACA6, SPACA6-AS1, SPC24, SPHK2, SPIB, SPINT2, SPMAP2, SPPL2B, SPRED3, SPTBN4, SRRM5, SSBP4, SSC5D, STAP2, STK11, STRN4, STX10, STXBP2, SUGP1, SUGP2, SULT2A1, SULT2B1, SUPT5H,
SWSAP1, SYCE2, SYCN, SYDE1, SYMPK, SYNE4, SYNGR4, SYT3, SYT5, TARM1, TBC1D17, TBCB, TBXA2R, TCF3, TDRD12, TEAD2, TECR, TEKTIP1, TEKTL1, TEX101, TEX14BP, TFPT, TGFB1, TGFBR3L, THAP8,
THOP1, TICAM1, TIMM13, TIMM29, TIMM44, TIMM50, TINCR, TIPE1, TJP3, TLE2, TLE5, TLE6, TM6SF2, TMC4, TMED1, TMEM143, TMEM145, TMEM147, TMEM147-AS1, TMEM150B, TMEM160, TMEM161A, TMEM190, TMEM205, TMEM221,
TMEM238, TMEM259, TMEM277P, TMEM38A, TMEM59L, TMEM86B, TMEM91, TMIGD2, TMPRSS9, TNFSF14, TNFSF9, TNNI3, TNNT1, TNPO2, TOMM40, TPGS1, TPM3P9, TPM4, TPRX1, TRAPPC2B, TRAPPC5, TRAPPC6A, TRIM28, TRIP10, TRIR,
TRMT1, TRPM4, TSEN34, TSHZ3, TSKS, TSLIG3C, TSPAN16, TSSK6, TTC9B, TTYH1, TUBB4A, TULP2, TYK2, TYROBP, U2AF1L4, U2AF2, UBA2, UBA52, UBE2CP5, UBE2M, UBE2S, UBL5, UBXN6, UCA1, UHRF1,
UNC13A, UPF1, UPK1A, UPK1A-AS1, UQCR11, UQCRFS1, URI1, USE1, USF2, USHBP1, USP29, VASP, VAV1, VMAC, VN1R1, VN1R2, VN1R4, VRK3, VSIG10L, VSTM1, VSTM2B, WASH5P, WDR18, WDR62, WDR83,
WDR83OS, WDR87, WDR88, WIZ, WTIP, XAB2, XRCC1, YIF1B, YIPF2, YJEFN3, YJU2, YJU2B, ZBTB32, ZBTB45, ZBTB7A, ZC3H4, ZFP14, ZFP28, ZFP30, ZFP36, ZFP82, ZFR2, ZGLP1, ZIK1, ZIM2,
ZIM2-AS1, ZIM3, ZNF100, ZNF101, ZNF112, ZNF114, ZNF121, ZNF132, ZNF134, ZNF135, ZNF136, ZNF137P, ZNF14, ZNF146, ZNF154, ZNF155, ZNF160, ZNF17, ZNF175, ZNF177, ZNF180, ZNF181, ZNF20, ZNF208, ZNF211,
ZNF221, ZNF222, ZNF223, ZNF224, ZNF225, ZNF226, ZNF227, ZNF229, ZNF230, ZNF233, ZNF234, ZNF235, ZNF253, ZNF254, ZNF256, ZNF257, ZNF260, ZNF264, ZNF266, ZNF274, ZNF28, ZNF283, ZNF284, ZNF285, ZNF296,
ZNF30, ZNF30-AS1, ZNF302, ZNF304, ZNF317, ZNF320, ZNF321P, ZNF324, ZNF324B, ZNF329, ZNF331, ZNF333, ZNF345, ZNF347, ZNF350, ZNF350-AS1, ZNF358, ZNF382, ZNF383, ZNF404, ZNF414, ZNF415, ZNF416, ZNF417, ZNF418,
ZNF419, ZNF420, ZNF426, ZNF428, ZNF429, ZNF43, ZNF430, ZNF431, ZNF432, ZNF433, ZNF439, ZNF44, ZNF440, ZNF441, ZNF442, ZNF443, ZNF444, ZNF446, ZNF45, ZNF460, ZNF461, ZNF468, ZNF470, ZNF471, ZNF473,
ZNF480, ZNF486, ZNF490, ZNF491, ZNF492, ZNF493, ZNF497, ZNF506, ZNF507, ZNF524, ZNF525, ZNF526, ZNF527, ZNF528, ZNF528-AS1, ZNF529, ZNF529-AS1, ZNF530, ZNF534, ZNF536, ZNF540, ZNF541, ZNF542P, ZNF543, ZNF544,
ZNF546, ZNF547, ZNF548, ZNF549, ZNF550, ZNF551, ZNF552, ZNF554, ZNF555, ZNF556, ZNF557, ZNF558, ZNF559, ZNF559-ZNF177, ZNF560, ZNF561, ZNF561-AS1, ZNF562, ZNF563, ZNF564, ZNF565, ZNF566, ZNF567, ZNF567-DT, ZNF568,
ZNF569, ZNF57, ZNF570, ZNF571, ZNF571-AS1, ZNF573, ZNF574, ZNF575, ZNF576, ZNF577, ZNF578, ZNF579, ZNF580, ZNF581, ZNF582, ZNF582-DT, ZNF583, ZNF584, ZNF585A, ZNF585B, ZNF586, ZNF587, ZNF587B, ZNF599, ZNF600,
ZNF606, ZNF607, ZNF610, ZNF611, ZNF613, ZNF614, ZNF615, ZNF616, ZNF625, ZNF625-ZNF20, ZNF626, ZNF627, ZNF628, ZNF649, ZNF649-AS1, ZNF653, ZNF665, ZNF667, ZNF667-AS1, ZNF671, ZNF675, ZNF676, ZNF677, ZNF681, ZNF682,
ZNF69, ZNF699, ZNF700, ZNF701, ZNF702P, ZNF708, ZNF709, ZNF71, ZNF714, ZNF723, ZNF724, ZNF726, ZNF728, ZNF729, ZNF730, ZNF737, ZNF738, ZNF749, ZNF761, ZNF763, ZNF765, ZNF766, ZNF77, ZNF772, ZNF773,
ZNF776, ZNF780A, ZNF780B, ZNF781, ZNF784, ZNF787, ZNF788P, ZNF790, ZNF790-AS1, ZNF791, ZNF792, ZNF793, ZNF793-AS1, ZNF799, ZNF8, ZNF8-ERVK3-1, ZNF805, ZNF808, ZNF813, ZNF814, ZNF816, ZNF816-ZNF321P, ZNF818P, ZNF823, ZNF826P,
ZNF829, ZNF83, ZNF833P, ZNF835, ZNF836, ZNF837, ZNF841, ZNF844, ZNF845, ZNF846, ZNF85, ZNF850, ZNF865, ZNF875, ZNF878, ZNF880, ZNF888, ZNF90, ZNF91, ZNF93, ZNF98, ZNF99, ZNRF4, ZSCAN1, ZSCAN18,
ZSCAN22, ZSCAN4, ZSCAN5A, ZSCAN5B, ZSWIM4, ZSWIM9
